Organism: Homo sapiens
Source: DrugCentral

Targets (10):
- ERBB2 (erb-b2 receptor tyrosine kinase 2): antibody binding; mechanism of action; kinase
- TUBB (tubulin beta class I): inhibitor; mechanism of action; tumour-associated antigen
- TUBB1 (tubulin beta 1 class VI): inhibitor; mechanism of action; tumour-associated antigen
- TUBB2A (tubulin beta 2A class IIa): inhibitor; mechanism of action; tumour-associated antigen
- TUBB2B (tubulin beta 2B class IIb): inhibitor; mechanism of action; tumour-associated antigen
- TUBB3 (tubulin beta 3 class III): inhibitor; mechanism of action; tumour-associated antigen
- TUBB4A (tubulin beta 4A class IVa): inhibitor; mechanism of action; tumour-associated antigen
- TUBB4B (tubulin beta 4B class IVb): inhibitor; mechanism of action; tumour-associated antigen
- TUBB6 (tubulin beta 6 class V): inhibitor; mechanism of action; tumour-associated antigen
- TUBB8 (tubulin beta 8 class VIII): inhibitor; mechanism of action; tumour-associated antigen

Compound: trastuzumab emtansine
